Gene-disease associations from all sources, text mining included, DisGeNET
Organism: Homo sapiens
Each line gives the genes, then the name.

NDUFA13 -> MITOCHONDRIAL COMPLEX I DEFICIENCY, NUCLEAR TYPE 28
TMEM126B -> MITOCHONDRIAL COMPLEX I DEFICIENCY, NUCLEAR TYPE 29
NDUFS7 -> MITOCHONDRIAL COMPLEX I DEFICIENCY, NUCLEAR TYPE 3
NDUFB11 -> MITOCHONDRIAL COMPLEX I DEFICIENCY, NUCLEAR TYPE 30
TIMMDC1 -> MITOCHONDRIAL COMPLEX I DEFICIENCY, NUCLEAR TYPE 31
NDUFB8, HIF1AN -> MITOCHONDRIAL COMPLEX I DEFICIENCY, NUCLEAR TYPE 32
NDUFA6, SMDT1 -> MITOCHONDRIAL COMPLEX I DEFICIENCY, NUCLEAR TYPE 33
NDUFV1 -> MITOCHONDRIAL COMPLEX I DEFICIENCY, NUCLEAR TYPE 4
NDUFS1 -> MITOCHONDRIAL COMPLEX I DEFICIENCY, NUCLEAR TYPE 5
NDUFS2 -> MITOCHONDRIAL COMPLEX I DEFICIENCY, NUCLEAR TYPE 6
NDUFV2, NDUFV2-AS1 -> MITOCHONDRIAL COMPLEX I DEFICIENCY, NUCLEAR TYPE 7
NDUFS3 -> MITOCHONDRIAL COMPLEX I DEFICIENCY, NUCLEAR TYPE 8
NDUFS6 -> MITOCHONDRIAL COMPLEX I DEFICIENCY, NUCLEAR TYPE 9
BCS1L, TTC19 -> MITOCHONDRIAL COMPLEX III DEFICIENCY, NUCLEAR TYPE 1
TTC19 -> MITOCHONDRIAL COMPLEX III DEFICIENCY, NUCLEAR TYPE 2
UQCRB -> MITOCHONDRIAL COMPLEX III DEFICIENCY, NUCLEAR TYPE 3
UQCRQ -> MITOCHONDRIAL COMPLEX III DEFICIENCY, NUCLEAR TYPE 4
UQCRC2 -> MITOCHONDRIAL COMPLEX III DEFICIENCY, NUCLEAR TYPE 5
CYC1 -> MITOCHONDRIAL COMPLEX III DEFICIENCY, NUCLEAR TYPE 6
UQCC2 -> MITOCHONDRIAL COMPLEX III DEFICIENCY, NUCLEAR TYPE 7
LYRM7 -> MITOCHONDRIAL COMPLEX III DEFICIENCY, NUCLEAR TYPE 8
UQCC3, LBHD1 -> MITOCHONDRIAL COMPLEX III DEFICIENCY, NUCLEAR TYPE 9
COX3 -> MITOCHONDRIAL COMPLEX IV DEFICIENCY WITH RECURRENT MYOGLOBINURIA
ATP6 -> MITOCHONDRIAL COMPLEX V (ATP SYNTHASE) DEFICIENCY, MITOCHONDRIAL TYPE 1
ATPAF2 -> MITOCHONDRIAL COMPLEX V (ATP SYNTHASE) DEFICIENCY, NUCLEAR TYPE 1
ATP5F1E -> MITOCHONDRIAL COMPLEX V (ATP SYNTHASE) DEFICIENCY, NUCLEAR TYPE 3
ATP5F1A -> MITOCHONDRIAL COMPLEX V (ATP SYNTHASE) DEFICIENCY, NUCLEAR TYPE 4
ATP5F1D -> MITOCHONDRIAL COMPLEX V (ATP SYNTHASE) DEFICIENCY, NUCLEAR TYPE 5
TRNS1 -> MITOCHONDRIAL CYTOCHROME c OXIDASE DEFICIENCY
MGME1, OVOL2 -> MITOCHONDRIAL DNA DEPLETION SYNDROME 11
SLC25A4 -> MITOCHONDRIAL DNA DEPLETION SYNDROME 12A (CARDIOMYOPATHIC TYPE), AUTOSOMAL DOMINANT
SLC25A4 -> MITOCHONDRIAL DNA DEPLETION SYNDROME 12B (CARDIOMYOPATHIC TYPE), AUTOSOMAL RECESSIVE
OPA1 -> MITOCHONDRIAL DNA DEPLETION SYNDROME 14 (CARDIOENCEPHALOMYOPATHIC TYPE)
TFAM -> MITOCHONDRIAL DNA DEPLETION SYNDROME 15 (HEPATOCEREBRAL TYPE)
TK2 -> MITOCHONDRIAL DNA DEPLETION SYNDROME 2 (MYOPATHIC TYPE)
DGUOK -> MITOCHONDRIAL DNA DEPLETION SYNDROME 3
DGUOK -> MITOCHONDRIAL DNA DEPLETION SYNDROME 3 (HEPATOCEREBRAL TYPE)
POLG, EDAR -> MITOCHONDRIAL DNA DEPLETION SYNDROME 4B (MNGIE TYPE)
SUCLA2, TYMP -> MITOCHONDRIAL DNA DEPLETION SYNDROME 5 (ENCEPHALOMYOPATHIC WITH OR WITHOUT METHYLMALONIC ACIDURIA)
RRM2B -> MITOCHONDRIAL DNA DEPLETION SYNDROME 8A (ENCEPHALOMYOPATHIC TYPE WITH RENAL TUBULOPATHY)
